O-6-methylguanine-DNA-alkyltransferase (MGMT)
Therapeutic Target Database, clinical trial target

Gene: MGMT
Synonyms: Methylated-DNA--protein-cysteine methyltransferase; Human O(6)-alkylguanine-DNA alkyltransferase; 6-O-methylguanine-DNA methyltransferase
Class: Methyltransferase
EC number: EC 2.1.1.63
Function: Repairs the methylated nucleobase in DNA by stoichiometrically transferring the methyl group to a cysteine residue in the enzyme. This is a suicide reaction: the enzyme is irreversibly inactivated. Involved in the cellular defense against the biological effects of O6-methylguanine (O6-MeG) and O4-methylthymine (O4-MeT) in DNA.

Drugs by highest clinical status
Phase 3: O6-Benzylguanine alkylade (modulator)
Investigative: 6-Benzyloxy-5-nitroso-pyrimidine-2,4-diamine (inhibitor); 6-Benzyloxy-5-nitro-pyrimidine-2,4-diamine (inhibitor); 6-Benzyloxy-9H-purin-2-ylamine (inhibitor); Benzylcysteine (inhibitor); 6-Allyloxy-9H-purin-2-ylamine (inhibitor); S-Methylcysteine (inhibitor)
